# Superior pectus carinatum

Organism: Homo sapiens
Source: Human Phenotype Ontology gene annotations

Pectus carinatum affecting primarily the superior part of the sternum.

Genes with this phenotype in their diseases (4):
- NF1 (neurofibromin 1): neurofibromatosis-Noonan syndrome (OMIM:601321)
- MAP2K1 (mitogen-activated protein kinase kinase 1): Noonan syndrome 1 (OMIM:163950)
- PTPN11 (protein tyrosine phosphatase non-receptor type 11): Noonan syndrome 1 (OMIM:163950)
- BRAF (B-Raf proto-oncogene, serine/threonine kinase): Noonan syndrome 1 (OMIM:163950)

Identifier: HP:0000917
Synonyms: Pectus carinatum superiorly
Parent terms: is a Pectus carinatum
